Organism: Rattus norvegicus
Source: Gene Ontology annotations
Aspect: molecular function
Evidence codes: IBA biological aspect of ancestor; IDA direct assay; IEA electronic annotation; IPI physical interaction; ISO sequence orthology; ISS sequence or structural similarity

Genes annotated directly (16):
- Akap1 (A-kinase anchoring protein 1): enables, IDA PMID:16756943; IBA; ISO
- Akap11 (A-kinase anchoring protein 11): enables, IDA PMID:8621616; ISO
- Akap14 (A-kinase anchoring protein 14): enables, IBA; ISO
- Akap19 (A-kinase anchoring protein 19): enables, IEA
- Akap5 (A-kinase anchoring protein 5): enables, IDA PMID:12826266; IBA; ISO
- Akap6 (A-kinase anchoring protein 6): enables, IDA PMID:10413680; IDA PMID:16306226; IDA (occurs in heart) PMID:9679148
- Akap7 (A-kinase anchoring protein 7): enables, IDA PMID:15037626; IDA PMID:18550536; IBA; IEA; 1 more
- Akap8 (A-kinase anchoring protein 8): enables, IDA PMID:8125992; IBA; IEA; ISO
- Akap9 (A-kinase anchoring protein 9): enables, IPI with Prkar2a PMID:10618500; IBA; ISO
- Arfgef1 (ARF guanine nucleotide exchange factor 1): enables, ISS; IEA; ISO
- Arfgef2 (ARF guanine nucleotide exchange factor 2): enables, ISS; IEA; ISO
- Prrc1 (proline-rich coiled-coil 1): enables, IBA
- Ryr2 (ryanodine receptor 2): enables, IEA; ISO
- Spatc1l (spermatogenesis and centriole associated 1-like): enables, IBA; ISO
- Wasf1 (WASP family member 1): enables, IBA
- Wasf3 (WASP family member 3): enables, IBA

Genes annotated directly: enables, ISO (5):
- Prkaca
- Acbd3 (acyl-CoA binding domain containing 3)
- Gskip (GSK3B interacting protein)
- Ezr (ezrin)
- Kcnq1 (potassium voltage-gated channel subfamily Q member 1)

GO term: protein kinase A regulatory subunit binding
Binding to one or both of the regulatory subunits of protein kinase A.
Identifier: GO:0034237
Synonyms: PKA regulatory subunit binding
Parent terms: is a protein kinase A binding
